Organism: Mus musculus
Source: miEAA, TransmiR Transcription factors precursor

microRNAs (260):
mmu-mir-3069, mmu-mir-5098, mmu-mir-3076, mmu-mir-7659, mmu-mir-24-1, mmu-mir-185, mmu-mir-546, mmu-mir-6937, mmu-mir-1958, mmu-mir-7039, mmu-mir-340, mmu-mir-12192, mmu-mir-7057, mmu-mir-200c, mmu-mir-99b, mmu-mir-7024, mmu-mir-7052, mmu-mir-10b, mmu-mir-7050, mmu-mir-8119, mmu-mir-1970c, mmu-mir-301b, mmu-mir-6942, mmu-mir-343, mmu-mir-5116,
mmu-mir-6236, mmu-mir-702, mmu-mir-8107, mmu-mir-1942, mmu-mir-5627, mmu-mir-3062, mmu-mir-12196, mmu-mir-6955, mmu-mir-5618, mmu-mir-8114, mmu-mir-126a, mmu-mir-141, mmu-mir-151, mmu-mir-7040, mmu-mir-7212, mmu-mir-6993, mmu-mir-345, mmu-mir-7663, mmu-mir-6947, mmu-mir-7076, mmu-mir-664, mmu-mir-8098, mmu-mir-7036a, mmu-mir-7025, mmu-mir-7041,
mmu-mir-212, mmu-mir-7091, mmu-mir-6975, mmu-mir-6399, mmu-mir-6990, mmu-mir-7687, mmu-mir-1966, mmu-mir-8092, mmu-mir-7085, mmu-mir-1950, mmu-mir-7059, mmu-mir-7051, mmu-mir-137, mmu-mir-3098, mmu-mir-23b, mmu-mir-12191, mmu-mir-7237, mmu-mir-6999, mmu-mir-6941, mmu-let-7a-2, mmu-mir-7079, mmu-mir-7677, mmu-mir-330, mmu-mir-6909, mmu-mir-12181,
mmu-mir-5133, mmu-mir-7674, mmu-mir-7657, mmu-mir-3066, mmu-mir-6927, mmu-mir-8094, mmu-mir-7a-1, mmu-mir-3473d, mmu-mir-1949, mmu-mir-3073a, mmu-mir-7655, mmu-mir-7074, mmu-mir-693, mmu-mir-3058, mmu-mir-29a, mmu-mir-7116, mmu-mir-7034, mmu-mir-9-2, mmu-mir-1904, mmu-mir-7213, mmu-mir-27b, mmu-mir-207, mmu-mir-3091, mmu-mir-33, mmu-mir-5130,
mmu-mir-8115, mmu-mir-130a, mmu-mir-146b, mmu-mir-6963, mmu-mir-1967, mmu-mir-3064, mmu-mir-1946b, mmu-mir-26b, mmu-mir-7068, mmu-mir-6926, mmu-mir-3074-1, mmu-mir-1892, mmu-mir-6921, mmu-mir-6902, mmu-mir-3100, mmu-mir-6374, mmu-mir-5103, mmu-let-7i, mmu-mir-196a-1, mmu-mir-744, mmu-mir-8108, mmu-mir-7048, mmu-let-7g, mmu-mir-7061, mmu-mir-1956,
mmu-mir-1954, mmu-mir-31, mmu-mir-1938, mmu-mir-5100, mmu-mir-7661, mmu-mir-7089, mmu-mir-1291, mmu-mir-7682, mmu-mir-7018, mmu-mir-3102, mmu-mir-3083b, mmu-mir-6417, mmu-mir-7664, mmu-mir-5131, mmu-mir-7001, mmu-mir-6964, mmu-mir-5104b, mmu-mir-7671, mmu-mir-6345, mmu-mir-30a, mmu-mir-5619, mmu-mir-5134, mmu-mir-6539, mmu-mir-7685, mmu-mir-6541,
mmu-mir-6965, mmu-mir-30d, mmu-mir-7239, mmu-let-7e, mmu-mir-8112, mmu-mir-874, mmu-mir-6976, mmu-mir-3084-1, mmu-mir-7665, mmu-mir-7662, mmu-mir-7115, mmu-mir-7668, mmu-mir-12197, mmu-mir-6904, mmu-mir-3109, mmu-mir-6987, mmu-mir-1982, mmu-mir-6538, mmu-mir-6546, mmu-mir-5136, mmu-mir-7016, mmu-mir-6954, mmu-mir-1960, mmu-mir-1905, mmu-mir-12185,
mmu-mir-6919, mmu-mir-1199, mmu-mir-93, mmu-mir-6979, mmu-mir-6400, mmu-mir-3082, mmu-mir-6943, mmu-mir-3088, mmu-mir-3057, mmu-mir-5123, mmu-mir-8120, mmu-mir-455, mmu-mir-7650, mmu-mir-5709, mmu-mir-6988, mmu-mir-6917, mmu-mir-130b, mmu-mir-301a, mmu-mir-9718, mmu-mir-7092, mmu-mir-1933, mmu-mir-6932, mmu-mir-125a, mmu-mir-695, mmu-mir-6982,
mmu-mir-7220, mmu-mir-7667, mmu-mir-3101, mmu-mir-5113, mmu-mir-7023, mmu-mir-762, mmu-mir-6930, mmu-mir-6924, mmu-mir-101c, mmu-mir-29b-1, mmu-mir-6898, mmu-mir-6925, mmu-mir-132, mmu-mir-709, mmu-mir-6956, mmu-mir-592, mmu-mir-7063, mmu-mir-7014, mmu-mir-7043, mmu-mir-103-2, mmu-mir-1930, mmu-mir-7027, mmu-mir-7012, mmu-mir-7087, mmu-mir-8111,
mmu-mir-6951, mmu-mir-3089, mmu-mir-6403, mmu-mir-6923, mmu-mir-5110, mmu-mir-8103, mmu-mir-6391, mmu-mir-196b, mmu-mir-6911, mmu-mir-6409, mmu-mir-3077, mmu-mir-692-1, mmu-mir-125b-1, mmu-mir-7b, mmu-mir-103-1, mmu-mir-6910, mmu-mir-186, mmu-mir-6369, mmu-mir-1931, mmu-mir-6386, mmu-mir-6958, mmu-mir-7004, mmu-mir-6991, mmu-mir-3968, mmu-mir-6913,
mmu-mir-6996, mmu-mir-706, mmu-mir-6418, mmu-mir-3473g, mmu-mir-7075, mmu-mir-7036b, mmu-mir-25, mmu-mir-106b, mmu-mir-8093, mmu-mir-6922

microRNA set: Tfap2a
